# NONHSAG001156

Organism: Homo sapiens
Source: miEAA, NPInter mature

microRNAs (10):
- hsa-miR-145-3p
- hsa-miR-376b-3p
- hsa-miR-376a-3p
- hsa-miR-494-3p
- hsa-miR-4644
- hsa-miR-6504-3p
- hsa-miR-5195-3p
- hsa-miR-149-3p
- hsa-miR-185-3p
- hsa-miR-3064-3p
